# HCC56 LARGE INTESTINE TenPx07

Organism: Homo sapiens
Source: Enrichr library CCLE Proteomics 2020
Set type: proteins with high abundance in a cell line or tissue by mass spectrometry
Resource: https://portals.broadinstitute.org/ccle

Genes (263):
ABO, ACOT11, ACOX2, ADD1, AK3, ALDH1B1, AMACR, AMPD3, ANKRD24, ANKS4B, ANO9, API5, APOOL, ARRDC1, ATP5MC2, ATP5MJ, AVEN, AXIN2, BBS7, BMP4, CA9, CAB39L, CABLES2, CALML4, CAPN6,
CBX3, CD46, CDC42, CDC42SE2, CDHR5, CDX1, CEACAM5, CEL, CES2, CFTR, CHRNE, CLDN3, CLDN7, CLN5, CMAS, CMSS1, COA1, COL6A5, COMMD10, COX14, COX17, COX5A, COX7C, CRB3, CSGALNACT1,
CTDSP1, CTSH, CYB5B, CYP3A5, CYP4X1, DAB1, DAP3, DCUN1D2, DDX1, DENND4C, DKC1, DLG3, DMAC1, DNAJC19, DNAJC5, DPEP1, DUS1L, DYNLL2, EEF1AKMT2, EEFSEC, EIF2A, EIF3J, ENDOG, ENPP3, EPB41L2,
EPHA6, EPHA8, EPHB3, ERN2, ETHE1, FABP1, FAHD1, FAM162A, FAM194C, FAM3D, FCGBP, FMO5, FUT3, FUT4, GAR1, GCNT1, GFOD2, GIPC2, GJB2, GLB1L2, GMDS, GPA33, GRTP1, GUCY1A1, HDAC8,
HNF4A, HSD17B12, HSPD1, HSPE1, ICA1, IL32, KALRN, KARS1, KCNQ1, KDM3A, KDM3B, LARGE2, LRIG1, LRP2, MAF1, MAIP1, MAP2K7, MAPK12, MEP1A, MFAP2, MICOS13, MLEC, MLXIP, MMAA, MRPL27,
MRPL48, MRPL52, MRPS10, MRPS11, MRPS17, MRPS18B, MRPS22, MRPS31, MRPS33, MRPS7, MSI2, MTG2, MTIF3, MYO1A, MYO7A, MYO7B, NACA4P, NDUFA11, NDUFA3, NDUFA8, NDUFAB1, NDUFAF2, NDUFB10, NDUFB5, NDUFV3,
NEIL1, NELFCD, NIT2, NOP58, NOX1, NOXO1, NPR2, NUCLEOLIN, NUFIP1, OLFM4, OSBPL2, OTC, PARN, PARP4, PAXIP1, PDILT, PDPK1, PDZD8, PDZK1IP1, PEX16, PIGO, PLEKHB1, PLEKHG4B, PLEKHG5, PLEKHJ1,
PLS1, PLSCR3, PLXNA4, PNMA2, POC1B-GALNT4, POF1B, POLR3A, POLR3GL, PPDPF, PRDM10, PRDX5, PRMT1, PROM1, PROSER1, PTCD2, PYURF, QPRT, QTRT2, RBP2, REPS2, RHBDF1, RNF13, RPL23A, RPL26L1, RPS10P5,
RPS15, RPS29, S100P, SACK1F, SATB2, SFXN2, SGK2, SH3YL1, SLC12A2, SLC44A4, SMAD1, SMAGP, SNRNP27, SNX4, SPTBN4, SRFBP1, SRP14, SSB, ST6GALNAC1, STAP2, STYK1, SUCLA2, SYBU, TAMM41, TEX9,
TFAM, TFF3, TGFB3, TGFBRAP1, THSD1, THUMPD1, TMA7, TMEM176B, TMPRSS2, TNNT2, TOMM70, TP53I11, TPD52L2, TRAF5, TRIAP1, TRMT10C, TSLIG3A, TSLIG3B, TSPAN8, TUFM, TXN, TXNRD3, UBE2I, UBE2J2, UMPS,
UNG, USH1C, USP10, USP7, VDAC1, VDAC2, VDAC3, WASHC2C, YTHDF1, ZC3H12D, ZFP64, ZKSCAN1, ZNF606
